Organism: Homo sapiens
Source: DisGeNET, all sources
Class: Cell or Molecular Dysfunction

Score 0.1 to 0.3 (151):
ABL1, AKT1, APC, FASLG, AR, ZFHX3, ATM, BARD1, CCND1, BCR, BRCA1, BRAF, BRCA2, BUB1, BUB1B, CALR, CASP8, CASP10, RUNX1, CBFB, CBL, CDH1, CEBPA, KLF6, MAP3K8,
CREB1, CTNNB1, CYP2A6, DCC, DNMT3A, EGFR, EP300, ERBB2, ERCC6, ESR1, ETV6, EWSR1, GPC4, FGFR3, FGFR2, FOXO1, FLT3, MTOR, GATA2, GPC3, GNAS, MSH6, HMMR, HRAS, IDH1,
IGF2, IGF2R, IRF1, JAK2, KIT, KRAS, LIG4, LPP, SMAD4, MET, MLF1, MPL, MSH3, MSR1, MUTYH, MXI1, MYC, NF1, NF2, NQO2, NPM1, NRAS, NUMA1, OPCML, SLC67A1,
PRKN, PAX3, PAX6, PAX7, PDGFRA, PDGFRL, PHB1, PIGA, PIK3CA, PLAG1, PPP2R1B, PTEN, PTPN11, RAD51, RARA, RB1, RNF6, RPS14, SH3GL1, SMARCB1, SRC, SSX1, SSX2, STK11, TERT,
TFE3, TGFBR2, THPO, TP53, TSC1, TSC2, WT1, XRCC3, NR4A3, NUP214, MLLT10, HMGA2, TAF15, PICALM, AXIN1, AXIN2, MAD1L1, RAD54L, PPM1D, BCL10, AIP, MINPP1, RB1CC1, SH2B3, DLC1,
LZTS1, CHEK2, PDCD10, POU6F2, ARHGAP26, KIF1B, SF3B1, CHIC2, MLH3, C1GALT1C1, ASCC1, PIGT, WWOX, TET2, SRGAP1, NSD1, ASPSCR1, CDC73, PALB2, ARMC5, BRIP1, NEK9, CTHRC1, ASXL1, FLCN,
H19

Disease: Somatic mutation
UMLS: C0544886
